# PPP2R5E

Organism: Homo sapiens
Source: Harmonizome dataset Pathway Commons Protein-Protein Interactions
Set type: interacting protein
Association: protein-protein associations from low-throughput or high-throughput protein-protein interaction data
Measurement: association by data aggregation

protein phosphatase 2, regulatory subunit B', epsilon isoform. The protein encoded by this gene belongs to the phosphatase 2A regulatory subunit B family. Protein phosphatase 2A is one of the four major Ser/Thr phosphatases, and it is implicated in the negative control of cell growth and division. It consists of a common heteromeric core enzyme, which is composed of a catalytic subunit and a constant regulatory subunit, that associates with a variety of regulatory subunits. The B regulatory subunit might modulate substrate selectivity and catalytic activity. This gene encodes an epsilon isoform of the regulatory subunit B56 subfamily. Multiple transcript variants encoding several different isoforms have been found for this gene. [provided by RefSeq, Aug 2013] (NCBI Entrez Gene Database, 5529)

Genes (546):
AARS1, ACOT8, ACSL3, ACTL6A, ADNP, ADRM1, AGK, AHDC1, AKAP8L, AKT1, AKT2, AKT3, ALG1, ALK, ANKLE2, ANXA5, AP1G1, APC, APP, ARFGEF1, ARFGEF2, ARHGAP9, ARHGEF2, ASPH, ATAD3A,
ATAD3B, ATP1A1, ATP2A2, ATP2B1, ATP5F1A, ATP5F1C, ATP5MF, ATP5MK, ATP5PF, ATP5PO, ATXN10, AURKB, AXIN1, BAG2, BCL7A, BHLHE40, BSG, BTRC, C1QBP, CAD, CANX, CBX1, CBX3, CBX5, CCDC85C,
CCNB1, CCNB2, CCT2, CCT3, CCT4, CCT5, CCT6A, CCT7, CCT8, CDC42EP1, CDCA8, CDIPT, CDK1, CDK13, CDK4, CENPF, CEP43, CEPT1, CFL1, CHAF1A, CHAF1B, CHAMP1, CHD4, CHEK2, CLN6,
CLPP, CLPX, CNTNAP1, COPA, COPB1, COPG2, COXFA4, CSNK2B, CTNNB1, CTTNBP2, CTTNBP2NL, CUL1, CYB5R1, CYB5R3, DAGLB, DARS1, DDB1, DDOST, DDX21, DDX6, DGKZ, DHX30, DNAJA1, DNAJA2, DNAJA3,
DNAJA4, DNAJB1, DNAJB11, DOCK9, DPM1, DSN1, DYNLL1, DZIP1, ECPAS, EEF1A1, EEF1A1P5, EEF2, EGFR, EHMT1, EHMT2, EIF3B, EIF3H, EIF3I, EIF4B, ELAVL1, ELOC, EMD, ENO1, EPHA1, EPHB3,
EPRS1, ERP44, ESPL1, ESYT2, FAF2, FANCI, FAR1, FASTKD4, FBXW11, FECH, FKBP8, FN3K, FOXK1, FOXK2, FRAT1, FRAT2, GAK, GANAB, GATAD2A, GCDH, GCN1, GLUD1, GNL3, GPRASP3, GTF3C1,
GTF3C3, GTF3C5, GTF3C6, HACD3, HADHA, HADHB, HAX1, HDAC1, HEATR1, HIGD1A, HNRNPC, HNRNPF, HNRNPH1, HNRNPM, HSD17B12, HSPA4, HSPA4L, HSPA5, HSPBP1, HSPD1, HSPH1, HUWE1, HYOU1, IARS1, IFIH1,
IGBP1, IMMT, IMPDH2, INCENP, INSL6, IPO7, IPO8, IPO9, IRF7, IRS4, ITK, ITPR3, JAK2, JAK3, KDELR2, KIF23, KNDC1, KPNA2, KPNA3, KPNA4, KRT18, KRT74, KSR1, LAGE3, LARS1,
LETM1, LMNB1, LRIF1, LRPPRC, LYPLAL1, LZTR1, MAD2L1, MAGED1, MAGED2, MAIP1, MAP2K4, MAP2K7, MAP3K1, MAP3K5, MAP7D3, MAPK8IP3, MARK1, MARS1, MAT2A, MAU2, MBD3, MCM3, MEP1B, MGME1, MICOS13,
MIS12, MLF2, MOB4, MTA1, MTA2, MTHFD2, MTIF2, MTREX, MYBBP1A, MYLK, NARF, NDUFA8, NEDD8, NIPBL, NOD2, NOP2, NPM1, NSL1, NUCLEOLIN, NUP205, NUP93, OSBPL8, OSGEP, PARK7, PCBP2,
PDLIM5, PDPK1, PDX1, PELO, PFDN2, PFDN5, PFDN6, PGAM5, PGRMC1, PHB1, PHB2, PI4KA, PIK3R2, PIM1, PIP4P1, PLCB2, PLCG1, PMF1, POGZ, POLDIP2, POLR2H, PPFIA1, PPFIA2, PPFIA3, PPME1,
PPP1CA, PPP2CA, PPP2CB, PPP2R1A, PPP2R1B, PPP2R2A, PPP2R2D, PPP2R3B, PPP2R5A, PPP2R5B, PPP2R5C, PPP2R5D, PPP6C, PPP6R3, PRDX1, PRDX2, PRDX3, PREB, PRKDC, PRPF8, PRR14, PRR14L, PSMA1, PSMA2, PSMA3,
PSMA4, PSMA5, PSMA6, PSMA7, PSMA8, PSMB1, PSMB10, PSMB2, PSMB3, PSMB4, PSMB5, PSMB6, PSMB7, PSMB8, PSMB9, PSMC1, PSMC2, PSMC3, PSMC4, PSMC5, PSMC6, PSMD1, PSMD10, PSMD11, PSMD12,
PSMD13, PSMD14, PSMD2, PSMD3, PSMD4, PSMD5, PSMD6, PSMD7, PSMD8, PSMD9, PSME1, PSME2, PSME3, PSME4, PSMF1, PTPA, PTPRK, RAB11A, RAB18, RAB1B, RAB35, RAB7A, RACGAP1, RACK1, RAD17,
RAF1, RALA, RANBP1, RANBP2, RARS1, RBBP4, RBBP7, RBM7, RCN2, RFC3, RHBDD2, RLF, RNF41, RORC, RPL13, RPL17, RPL18, RPL21, RPL23, RPL24, RPL26, RPL26L1, RPL29, RPL3, RPL31,
RPL5, RPL6, RPL7, RPLP0, RPLP1, RPN1, RPN2, RPS18, RPS26, RPS27, RPS4X, RPS7, RSL1D1, RTN3, RTN4, RUVBL1, RUVBL2, S100A11, S100A9, SAE1, SCAI, SCAMP3, SCO2, SDF2L1, SDF4,
SDHA, SEC22B, SEC61A1, SEC61B, SENP7, SERTAD4, SET, SF3B3, SGO1, SGO2, SGPL1, SH3GL3, SIKE1, SKP1, SLC16A1, SLC1A5, SLC25A1, SLC25A10, SLC25A11, SLC25A12, SLC25A13, SLC25A19, SLC25A21, SLC25A22, SLC25A3,
SLC25A33, SLC25A4, SLC25A5, SLC25A6, SLC27A4, SLC2A1, SLC39A7, SLC3A2, SLC7A5, SLIRP, SLMAP, SMAD9, SMARCA2, SMARCA4, SMC3, SMC4, SMC6, SNRPF, SOCS1, SOCS5, SPTLC1, SRPRB, SSR1, SSR3, SSR4,
STAG2, STAT1, STAT2, STAT3, STIP1, STRIP1, STRN, STRN3, STRN4, STT3A, STUB1, SUV39H1, SUV39H2, SUZ12, TARS2, TCP1, TECR, TERF2IP, THOC2, TIMM13, TIMM23, TIMM50, TIMMDC1, TMED10, TMEM192,
TMEM33, TMPO, TOMM22, TOMM70, TP53, TPD52L2, TRAFD1, TRAP1, TRIM28, TRMT10A, TUBA1A, TUBA1B, TUBA1C, TUBB, TUBB2A, TUBB2B, TUBB3, TUBB4A, TUBB4B, TUBB6, TUFM, UBASH3A, UBC, UBE2S, USP7,
VBP1, VCP, VDAC1, VIM, WDR6, WIZ, XPO1, XPO4, XPO5, XPOT, XRCC6, ZCCHC8, ZDHHC17, ZFP1, ZFP82, ZMYM3, ZNF195, ZNF227, ZNF264, ZNF274, ZNF280D, ZNF302, ZNF324, ZNF324B, ZNF45,
ZNF460, ZNF462, ZNF483, ZNF518A, ZNF552, ZNF566, ZNF568, ZNF569, ZNF585A, ZNF585B, ZNF620, ZNF625, ZNF649, ZNF688, ZNF689, ZNF724, ZNF747, ZNF764, ZNF773, ZNF8, ZNF829

Link: http://www.ncbi.nlm.nih.gov/gene/5529
